Organism: Xenopus tropicalis
Source: Alliance of Genome Resources disease annotations
Evidence codes: IEA electronic annotation

Associated genes (7):
- cps1 (carbamoyl-phosphate synthase 1): implicated via orthology, IEA based on CPS1 (Hsa)
- foxf1 (forkhead box F1): implicated via orthology, IEA based on FOXF1 (Hsa), Foxf1 (Mmu)
- itgad (integrin subunit alpha D): implicated via orthology, IEA based on ITGAM (Hsa)
- LOC101735096 (integrin alpha-D): implicated via orthology, IEA based on ITGAM (Hsa)
- LOC116407803 (integrin alpha-M-like): implicated via orthology, IEA based on ITGAM (Hsa)
- nos3 (nitric oxide synthase 3): implicated via orthology, IEA based on Nos3 (Mmu)
- pten (phosphatase and tensin homolog): implicated via orthology, IEA based on Pten (Mmu)

Disease: persistent fetal circulation syndrome
A syndrome of persistent PULMONARY HYPERTENSION in the newborn infant (INFANT, NEWBORN) without demonstrable HEART DISEASES. This neonatal condition can be caused by severe pulmonary vasoconstriction (reactive type), hypertrophy of pulmonary arterial muscle (hypertrophic type), or abnormally developed pulmonary arterioles (hypoplastic type). The newborn patient exhibits CYANOSIS and ACIDOSIS due to the persistence of fetal circulatory pattern of right-to-left shunting of blood through a patent ductus arteriosus (DUCTUS ARTERIOSUS, PATENT) and at times a patent foramen ovale (FORAMEN OVALE, PATENT).
Identifier: DOID:13042
Synonyms: ACD MPV; ACDMPV; alveolar capillary dysplasia; alveolar capillary dysplasia with misalignment of pulmonary veins; Alveolar Capillary Dysplasia With Misalignment Of Pulmonary Veins And Other Congenital Anomalies; ALVEOLAR CAPILLARY DYSPLASIA WITH PULMONARY VENOUS MISALIGNMENT
Parent terms: is a syndrome; is a pulmonary hypertension; is a Infant, Newborn, Diseases
